GO term: protein trimerization
Species: Bos taurus
Database: Gene Ontology annotations
Description: The formation of a protein trimer, a macromolecular structure consisting of three noncovalently associated identical or nonidentical subunits.
Identifier: GO:0070206
Synonyms: protein trimer assembly; protein trimer biosynthesis; protein trimer biosynthetic process; protein trimer formation
Parent terms: is a protein complex oligomerization
Child terms with annotated genes: protein homotrimerization (8)
Aspect: biological process
Evidence codes: IEA electronic annotation

Genes annotated directly (1):
- CD74 (CD74 molecule): involved in, IEA

Further genes annotated to more specific terms (8):
STEAP4, PXDN, PNPT1, SLC1A5, SCARA5, SIGMAR1, CDADC1, MSR1
